Organism: Homo sapiens
Source: DisGeNET, all sources
Class: Disease or Syndrome

Score below 0.1, mostly text-mined (8):
- HFE (homeostatic iron regulator)
- KLKB1 (kallikrein B1)
- NFIL3 (nuclear factor, interleukin 3 regulated)
- RPS19 (ribosomal protein S19)
- CCL2 (C-C motif chemokine ligand 2)
- TNF (tumor necrosis factor)
- ASF1A (anti-silencing function 1A histone chaperone)
- NCOA5 (nuclear receptor coactivator 5)

Disease: arthritis symptoms
UMLS: C0741237
